GO term: arsonoacetate metabolic process
Species: Gallus gallus
Database: Gene Ontology annotations
Description: The chemical reactions and pathways involving arsonoacetate, a synthetic, organic compound containing a single arsenic atom. Arsonoacetate and other arsenic containing compounds are used in agricultural applications as animal feed additives, cotton defoliants and post-emergence grass herbicides.
Identifier: GO:0018872
Synonyms: arsonoacetate metabolism
Parent terms: is a xenobiotic metabolic process; is a carboxylic acid metabolic process
Aspect: biological process
Evidence codes: IBA biological aspect of ancestor; IEA electronic annotation

Genes annotated directly (2):
- N6AMT1 (N-6 adenine-specific DNA methyltransferase 1 (putative)): involved in, IEA
- AS3MT (arsenite methyltransferase): involved in, IBA; IEA
